Set: GOBP_DEOXYRIBOSE_PHOSPHATE_CATABOLIC_PROCESS
Species: Mus musculus
Database: MSigDB 2026.2.Mm, GO biological process
Description: deoxyribose phosphate catabolic process
Exact source: GO:0046386

Members (28):
Nt5c2 Upp1 Xdh Dnph1 Dpyd Gda Upp2 Samhd1 Dctpp1 Pnp Nudt18 Dut Dpys Urad Ada Nt5c Nt5c3 Nudt16 Itpa Nt5c1a Nt5m Uox Cda Urah Upb1
Dera Tymp Nudt15
